# copper ion homeostasis

Organism: Bos taurus
Source: Gene Ontology annotations
Aspect: biological process
Evidence codes: IEA electronic annotation; ISS sequence or structural similarity

Any process involved in the maintenance of an internal steady state of copper ions within an organism or cell.

Genes annotated directly (1):
- COMMD1 (copper metabolism domain containing 1): involved in, IEA; ISS

Further genes annotated to more specific terms (3):
- ATP7A (ATPase copper transporting alpha)
- COX19 (cytochrome c oxidase assembly factor COX19)
- SCO2 (synthesis of cytochrome C oxidase 2)

Identifier: GO:0055070
Parent terms: is a monoatomic cation homeostasis; is a inorganic ion homeostasis
Child terms with annotated genes: intracellular copper ion homeostasis (3)
